TG(22:1(13Z)/20:4(5Z,8Z,11Z,14Z)/18:2(9Z,12Z))
Homo sapiens, Harmonizome dataset HMDB Metabolites of Enzymes

Link: http://www.hmdb.ca/metabolites/HMDB51733
Set type: metabolite
Association: protein-metabolite associations by manual literature curation
Measurement: association by literature curation

Genes (34):
APOA1, APOA4, APOA5, APOB, APOC3, APOE, CD36, CEL, CES1, CETP, CPT1A, CPT1B, CPT2, DGAT1, DGAT2, LIPA, LIPC, LIPE, LIPF, LIPG, LPL, MGLL, MOGAT1, MOGAT2, MOGAT3,
MTTP, P4HB, PLB1, PNLIP, PNLIPRP1, PNLIPRP2, PNPLA3, PNPLA4, SLC27A1
